# Progression Of Prostate Cancer

Organism: Homo sapiens
Source: Harmonizome dataset DisGeNET Gene-Disease Associations
Set type: disease
Association: gene-disease associations curated from genetic association studies
Measurement: genetic association by data aggregation from genome-wide association and other genetic association studies

Genes (350):
ABCA4, ABCB1, ABCG2, ACP3, ACTB, ADIPOQ, AGER, AKT1, ANGPT1, ANKRD22, ANXA2, APLN, AQP5, AR, ARIH1, ATM, AURKA, AURKB, BCAT1, BCL2, BCO2, BGLAP, BICRA, BIRC2, BMP7,
BRCA1, BRCA2, BRD4, C1orf52, C1QBP, CASP3, CASP8, CASP9, CAV1, CCL18, CCNA1, CCND1, CD24, CD44, CD82, CD8A, CDC20, CDH1, CDH3, CDK5, CDKN1A, CDKN2A, CFL1, CFLAR, CHD1,
CHGA, CLDN8, CLOCK, CNN2, CNTN1, CNTNAP4, COL18A1, COMP, COX14, CST3, CST6, CTCF, CTNND2, CXCL1, CXCL12, CXCL8, CXCR4, CYP11A1, CYP17A1, CYP19A1, CYP1A1, DAG1, DDR1, DEK, DLX1,
DPT, DST, E2F5, EDN1, EGF, EGFR, EGR1, EGR3, EIF4E, ELF3, ELL2, ELOC, EP300, EPHA1, EPHA3, EPO, EPOR, ERBB2, ERG, ESR1, ESR2, ETS1, ETV1, EZH2, F2R,
F2RL3, FABP4, FABP5, FGF2, FGF9, FGFR1, FGFR2, FGFR4, FOLH1, FOSL1, FOXA1, FOXA2, FOXJ3, FOXK1, FOXM1, FOXO1, FOXO3, FUZ, GABPA, GADD45B, GBX2, GDF15, GDF2, GDF9, GHRHR,
GIPC1, GLI1, GNAS, GPRC5A, GPX1, GPX3, GRN, GSK3B, GSTP1, HAVCR2, HDGF, HEXIM1, HGF, HMGA2, HMGN5, HMOX1, HOXA13, HOXC8, HPGD, HSD11B2, HSPA14, HSPB1, HSPB2, HSPB3, HSPD1,
ID1, IDO1, IFNA2, IFNG, IGF1, IGF1R, IGFBP1, IL10, IL17RC, IL1A, IL1B, IL2, IL4, IL6, ILK, ING2, INPP4B, IRF9, JAG1, KAT2B, KDM1A, KDM6A, KDM6B, KLF5, KLK3,
KLK4, LCN2, LCP1, LDHB, LEP, LGALS3, LGALS8, LMO2, LONP1, LPAR1, LPP, LRRC4, MAOA, MAPK3, MCAM, MDM2, MED15, MICAL2, MIF, MMP1, MMP9, MRC1, MS4A8, MSMB, MT-CO2,
MTOR, MUC6, MXI1, MYC, MYO6, NANOG, NCOA3, NCOA4, NDUFA13, NEU3, NFE2L2, NLK, NME1, NNMT, NOTCH1, NPEPPS, NPM1, NR4A2, NR6A1, NRBP1, NSD2, NTRK1, OLFM4, OSCP1, OSM,
PADI2, PARVB, PCNA, PCSK6, PDF, PDGFD, PDIK1L, PEBP1, PEG10, PHF21B, PIK3CA, PIK3CB, PIK3CD, PIK3CG, PIK3R1, PIM1, PLAG1, PLAU, PLG, POSTN, PRAP1, PRKD1, PROS1, PRR11, PSAP,
PSAT1, PSCA, PTCH1, PTEN, PTGES, PTGS2, PTHLH, PTK2B, PTOV1, PTPN1, PTPRR, PXDN, PYCARD, RAC3, RAP1GDS1, RARRES1, REPS2, RHPN2, RMC1, ROS1, RPS6KB1, RUNX1, RUNX2, RXFP1, S100A4,
SDK1, SEMA6A, SENP1, SERTAD1, SGSM3, SKA1, SKP2, SLC25A15, SLC2A1, SLC39A9, SMAD3, SNRNP70, SOCS2, SOD3, SOX2, SOX5, SPINK1, SPOP, SPP1, SRD5A2, SREBF1, SRF, STAT3, STAT5A, STAT5B,
STS, SUN2, TBC1D9, TEP1, TFAP2A, TFF3, TGFB1, TGFB1I1, TGFBR1, TGFBR2, TGIF2LX, TGM2, TM7SF2, TMEM64, TMPRSS2, TMPRSS6, TNF, TNFRSF10A, TNFRSF11B, TNFRSF25, TNFSF10, TNK2, TP53, TRAM1, TRIM37,
TRIM44, TRPM4, TRPM8, TSPAN13, TTK, TUG1, TWIST1, TYRP1, UBA7, USP12, VAV3, VDR, VEGFA, VIM, VIP, WDR20, WDR48, WNT11, WNT5A, WWTR1, YBX1, ZBED1, ZEB1, ZFX, ZNF185

Link: https://www.disgenet.org/browser/0/1/0/C1739135
